Organism: Homo sapiens
Source: KEA3, Cheng.KSIN library
Content: kinase-substrate interactions compiled by Cheng and colleagues

Substrates (29):
ENO1, CREB1, NFATC4, RUVBL1, PAXBP1, PSMA6, RUVBL2, PPP1R13L, STIP1, PSMA8, HLCS, MIS18BP1, TBX20, PRKACB, ARID3A, SAFB2, RPS6KA2, LUZP1, SUFU, NEUROD1, MTA1, ZMYM3, RBM38, POU6F1, MDM2,
RELA, HCLS1, ZYX, NASP

Kinase: RPS6KA4 (ribosomal protein S6 kinase A4)
